bronchiolitis
Danio rerio, Alliance of Genome Resources disease annotations

A lung disease that is an inflammation of the bronchioles, the smallest air passages of the lungs. It is caused by viruses and bacteria. The disease has symptom cough, has symptom wheezing, has symptom shortness of breath, has symptom fever, has symptom nasal flaring in infants and has symptom bluish skin due to lack of oxygen.

Identifier: DOID:2942
Synonyms: bronchiolitides
Parent terms: is a bronchitis; is a lung disease
Child terms with annotated genes: bronchiolitis obliterans (29)
Evidence codes: IEA electronic annotation

Associated genes (31):
- adrb2a (adrenoceptor beta 2, surface a): implicated via orthology, IEA based on ADRB2 (Hsa)
- adrb2b (adrenoceptor beta 2, surface b): implicated via orthology, IEA based on ADRB2 (Hsa)
- apcs (amyloid P component, serum): marker via orthology, IEA based on CRP (Hsa)
- ccl38.6 (chemokine (C-C motif) ligand 38, duplicate 6): marker via orthology, IEA based on CCL11 (Hsa)
- cd40 (CD40 molecule, TNF receptor superfamily member 5): marker via orthology, IEA based on CD40 (Hsa)
- crp3 (C-reactive protein 3): marker via orthology, IEA based on CRP (Hsa)
- crp4 (C-reactive protein 4): marker via orthology, IEA based on CRP (Hsa)
- crp5 (c-reactive protein, pentraxin-related 5): marker via orthology, IEA based on CRP (Hsa)
- crp6 (C-reactive protein 6): marker via orthology, IEA based on CRP (Hsa)
- crp7 (C-reactive protein 7): marker via orthology, IEA based on CRP (Hsa)
- gc (GC vitamin D binding protein): implicated via orthology, IEA based on GC (Hsa)
- hbl1 (hexose-binding lectin 1): implicated via orthology, IEA based on MBL2 (Hsa)
- hbl2 (hexose-binding lectin 2): implicated via orthology, IEA based on MBL2 (Hsa)
- hbl4 (hexose-binding lectin 4): implicated via orthology, IEA based on MBL2 (Hsa)
- il17a/f1 (interleukin 17a/f1): implicated via orthology, IEA based on IL17A (Hsa)
- il17a/f3 (interleukin 17a/f3): implicated via orthology, IEA based on IL17A (Hsa)
- il1b (interleukin 1, beta): marker via orthology, IEA based on IL1B (Hsa)
- il1fma (interleukin-1 family member A): marker via orthology, IEA based on IL1RN (Hsa)
- mbl2 (mannose binding lectin 2): implicated via orthology, IEA based on MBL2 (Hsa)
- mhc1uba (major histocompatibility complex class I UBA): implicated via orthology, IEA based on HLA-B (Hsa)
- mhc1uma (major histocompatibility complex class I UMA): implicated via orthology, IEA based on HLA-B (Hsa)
- mhc1zba (major histocompatibility complex class I ZBA): implicated via orthology, IEA based on HLA-B (Hsa)
- mhc1zca (major histocompatibility complex class I ZCA): implicated via orthology, IEA based on HLA-B (Hsa)
- mhc1zda (major histocompatibility complex class I ZDA): implicated via orthology, IEA based on HLA-B (Hsa)
- mhc1zea (major histocompatibility complex class I ZEA): implicated via orthology, IEA based on HLA-B (Hsa)
- mhc1zfa (major histocompatibility complex class I ZFA): implicated via orthology, IEA based on HLA-B (Hsa)
- mhc1zja (major histocompatibility complex class I ZJA): implicated via orthology, IEA based on HLA-B (Hsa)
- muc5d (mucin 5d): implicated via orthology, IEA based on MUC5B (Hsa) | marker via orthology, IEA based on MUC5AC (Hsa)
- tap2a (transporter associated with antigen processing, subunit type a): implicated via orthology, IEA based on TAP2 (Hsa)
- tap2c (transporter associated with antigen processing, subunit type c): implicated via orthology, IEA based on TAP2 (Hsa)
- tap2t (transporter associated with antigen processing, subunit type t, teleost specific): implicated via orthology, IEA based on TAP2 (Hsa)

Further genes annotated to more specific terms (23):
ccl35.2, cxcl11.6, cxcl11.1, cxcl11.3, nod2, cxcl11.7, nos2a, cxcl11.5, ccl39.6, cxcl11.4, tnfrsf1a, tlr9, cxcl11.8, foxp3b, foxp3a, gzm3.2, ccl35.1, mmp9, edn1, il13, ccl38.1, nos2b, tnfrsf1b
